Cowpox virus CPXV056 protein (gene: CPXV056 CDS)
Homo sapiens, Enrichr library Virus-Host PPI P-HIPSTer 2020

Set type: human proteins that interact, or are predicted to interact, with a virus or viral protein
Resource: http://phipster.org/

Genes (18):
YWHAH, VPREB3, SIRPB2, STAT3, CTLA4, CD8B, SFN, YWHAQ, YWHAB, SRC, VSTM2B, YWHAG, MXRA8, TRGV3, GRB2, IGSF9, YWHAE, YWHAZ
